# PRDX3

Organism: Homo sapiens
Source: miEAA, NPInter mature

microRNAs (130):
hsa-miR-376a-3p, hsa-miR-181a-3p, hsa-miR-29b-1-5p, hsa-miR-1305, hsa-miR-376c-3p, hsa-miR-656-3p, hsa-miR-4308, hsa-miR-6884-5p, hsa-miR-4644, hsa-miR-665, hsa-miR-323a-3p, hsa-miR-519b-3p, hsa-miR-222-3p, hsa-miR-369-3p, hsa-miR-1290, hsa-miR-577, hsa-miR-503-3p, hsa-miR-340-5p, hsa-miR-889-3p, hsa-miR-374b-3p, hsa-miR-1287-5p, hsa-miR-602, hsa-miR-362-3p, hsa-miR-25-3p, hsa-miR-520c-3p,
hsa-miR-195-3p, hsa-miR-610, hsa-miR-1243, hsa-miR-519c-3p, hsa-miR-655-3p, hsa-miR-619-3p, hsa-miR-3149, hsa-miR-373-3p, hsa-miR-527, hsa-miR-548p, hsa-miR-297, hsa-miR-517-5p, hsa-miR-190b-5p, hsa-miR-5590-3p, hsa-miR-205-3p, hsa-miR-1255a, hsa-miR-518f-3p, hsa-miR-518a-3p, hsa-miR-218-1-3p, hsa-miR-92b-3p, hsa-miR-1286, hsa-miR-1227-3p, hsa-miR-1293, hsa-miR-423-5p, hsa-miR-657,
hsa-miR-23b-3p, hsa-miR-376b-3p, hsa-miR-105-3p, hsa-miR-4318, hsa-miR-545-3p, hsa-miR-3120-3p, hsa-miR-1283, hsa-miR-367-3p, hsa-miR-130a-3p, hsa-miR-221-3p, hsa-miR-381-3p, hsa-miR-32-3p, hsa-miR-501-3p, hsa-miR-522-3p, hsa-miR-4292, hsa-miR-330-3p, hsa-miR-15b-5p, hsa-miR-500b-5p, hsa-miR-664a-3p, hsa-miR-33a-3p, hsa-miR-502-3p, hsa-miR-1272, hsa-miR-4252, hsa-miR-3143, hsa-miR-605-5p,
hsa-miR-607, hsa-miR-424-5p, hsa-miR-4254, hsa-miR-668-3p, hsa-miR-518e-3p, hsa-miR-224-3p, hsa-miR-3161, hsa-miR-106a-3p, hsa-miR-876-3p, hsa-miR-181b-5p, hsa-miR-559, hsa-miR-670-3p, hsa-miR-519a-3p, hsa-miR-892a, hsa-miR-567, hsa-miR-186-3p, hsa-miR-513a-3p, hsa-miR-1255b-5p, hsa-miR-181c-3p, hsa-miR-643, hsa-miR-3127-5p, hsa-miR-526a-5p, hsa-miR-16-1-3p, hsa-miR-141-3p, hsa-miR-675-3p,
hsa-miR-523-3p, hsa-miR-942-5p, hsa-miR-659-3p, hsa-miR-181d-5p, hsa-miR-3167, hsa-miR-22-3p, hsa-miR-3163, hsa-miR-616-3p, hsa-miR-335-3p, hsa-miR-4305, hsa-miR-331-3p, hsa-miR-4291, hsa-miR-518d-3p, hsa-miR-6835-3p, hsa-miR-142-3p, hsa-miR-4307, hsa-miR-224-5p, hsa-miR-543, hsa-miR-1915-3p, hsa-miR-524-3p, hsa-miR-23a-3p, hsa-miR-500a-3p, hsa-miR-374a-3p, hsa-miR-16-2-3p, hsa-miR-4262,
hsa-miR-497-3p, hsa-miR-190a-5p, hsa-miR-23c, hsa-miR-3116, hsa-miR-520d-3p
